DisGeNET Gene-Disease Associations
Organism: Homo sapiens
Source: Harmonizome
Gene-disease associations sourced from curated repositories, GWAS catalogues, animal models and the scientific literature

## Odontogenic Tumor, Benign
Genes: IRAG2

## Orthokeratotic Hyperkeratosis
Genes: RSPO1, SERPINB7, SULT2B1

## Refractory Hairy Cell Leukemia
A refractory hematologic cancer that is a mature B cell cancer that does not yield readily to treatment. (Human Disease Ontology, DOID_711)
Genes: BRAF, CD22

## Atrophy Of Tongue Papillae
Genes: LIFR, TG, WNT10A

## Psychotic Mentation
Genes: AIP, GSS, USP8

## Acanthomatous Ameloblastoma
Genes: HGF, HRAS, MDM2

## Opticociliary Vessels
Genes: HLA-B

## Drug Overdose
Genes: AGT, AVP

## Coloboma, Cleft Lip-Palate And Mental Retardation Syndrome
Genes: YAP1

## Paranoid Delusion
Genes: LIFR

## Congenital Erythroid Hypoplasia
Genes: GATA1, RPS19

## Bile Duct Cystadenocarcinoma
Genes: ALB, MUC2

## Intravenous Drug Abuse
Genes: APOE, BCL2, CLEC10A, CNR1, PRKCD, SERPINA1

## Dilatation Of Pulmonary Artery, Unspecified
Genes: FBN1, LZTR1

## Retinopathy Background
Genes: FZD4, LRP5, NDP, TSPAN12

## Autosomal Recessie Cerebellar Ataxia
Genes: APTX, FXN, GBA2, SETX, TOP1, WWOX

## Epithelial Tumor Of Ovary
Genes: IL17A, IL17D, PHB1, PIK3CA, PPP1R13L, TP53

## Deficiency Of Aminopeptidase
Genes: ZNF185

## Tertiary Hyperparathyroidism
Genes: CYP27B1, GLI2, PTH, UMOD

## Mercaptolactate-Cysteine Disulfiduria
Genes: MPST

## Citrullinemia, Mild
Genes: ASS1

## Cardiac-Urogenital Syndrome
Genes: MYRF, TMEM258

## Congenital Anomaly Of Tongue
Genes: FGF10, PPM1F

## Stargardt Disease 4
Genes: ABCA4, ELOVL4, PROM1

## Congenital Hypothyroidism With Ectopic Thyroid
Genes: DUOX2

## Ftld-Tdp, Tardbp-Related
Genes: TARDBP

## Congenital Stenosis Of Aqueduct Of Sylvius
Genes: ARHGAP24, CRB2, CSF2, L1CAM, LAMC2, TP73

## Allergic Bronchopulmonary Mycosis
Genes: IL4

## Irregular Capital Femoral Epiphysis
Irregular surface of the normally relatively smooth capital femoral epiphysis. (Human Phenotype Ontology, HP_0005041)
Genes: ADAMTSL2, COL9A1, UFSP2

## Refractory Frontal Lobe Epilepsy
Genes: MVP, PLAU

